# eye pigmentation (GO:0048069)

Organism: Mus musculus
Source: miEAA, GO Annotations indirect mature

microRNAs (6):
mmu-miR-340-5p, mmu-miR-541-5p, mmu-miR-24-3p, mmu-miR-15a-5p, mmu-miR-682, mmu-miR-19b-3p
